Organism: Canis lupus familiaris
Source: Gene Ontology annotations
Aspect: biological process
Evidence codes: IBA biological aspect of ancestor; IEA electronic annotation; ISS sequence or structural similarity

Genes annotated directly (1):
- XYLT1 (xylosyltransferase 1): involved in, IEA; ISS

Genes annotated directly: involved in, IBA; IEA (7):
- B4GALT7 (beta-1,4-galactosyltransferase 7)
- CHST10 (carbohydrate sulfotransferase 10)
- CHST11 (carbohydrate sulfotransferase 11)
- CHST13 (carbohydrate sulfotransferase 13)
- CHST8 (carbohydrate sulfotransferase 8)
- CHST9 (carbohydrate sulfotransferase 9)
- FAM20B (FAM20B glycosaminoglycan xylosylkinase)

Genes annotated directly: involved in, IEA (4):
XYLT2, B3GALT6, CSGALNACT2, CHST12

Further genes annotated to more specific terms (33):
ACCS, B3GAT1, B3GAT2, B3GAT3, B3GNT7, B4GALT4, CHPF, CHPF2, CHST1, CHST3, CHST7, CHSY1, CHSY3, CSGALNACT1, EXT1, EXTL1, EXTL3, GLCE, HS2ST1, HS3ST1, HS3ST2, HS3ST3A1, HS3ST5, HS3ST6, HS6ST1,
LOC489516, LOC489707, NDST1, NDST2, NDST3, NDST4, PXYLP1, SLC35B2

GO term: proteoglycan biosynthetic process
The chemical reactions and pathways resulting in the formation of proteoglycans, any glycoprotein in which the carbohydrate units are glycosaminoglycans.
Identifier: GO:0030166
Synonyms: proteoglycan anabolism; proteoglycan biosynthesis; proteoglycan formation; proteoglycan synthesis
Parent terms: is a proteoglycan metabolic process; is a glycoprotein biosynthetic process
Child terms with annotated genes: heparan sulfate proteoglycan biosynthetic process (20); keratan sulfate proteoglycan biosynthetic process (4); chondroitin sulfate proteoglycan biosynthetic process (18); dermatan sulfate proteoglycan biosynthetic process (2)
